Organism: Homo sapiens
Source: GenCC gene-disease validity submissions

Genes (1):
- NDUFA6 (NADH:ubiquinone oxidoreductase subunit A6): moderate (autosomal recessive, Ambry Genetics); strong (autosomal recessive, Labcorp Genetics (formerly Invitae)) PMID:20818383 PMID:30245030; strong (autosomal recessive, PanelApp Australia) PMID:30245030; strong (autosomal recessive, G2P) PMID:30245030

Disease: mitochondrial complex I deficiency, nuclear type 33
Identifier: MONDO:0032636
